# mouth mucosal ulcer

Organism: Mus musculus
Source: Mouse Genome Informatics, Mammalian Phenotype annotations of single-gene genotypes

lesions through the mucous membrane of the mouth, usually associated with loss of tissue

Genes whose perturbation gives this phenotype (1):
- Dsg3 (desmoglein 3): Dsg3<tm1Stan>/Dsg3<tm1Stan> PMID:9166409; Dsg3<sqk>/Dsg3<sqk> PMID:25542773

Identifier: MP:0003747
Synonyms: mouth mucosal ulceration
Parent terms: is a abnormal oral mucosa morphology
